Organism: Homo sapiens
Source: Harmonizome dataset ChEA Transcription Factor Binding Site Profiles
Set type: transcription factor binding site profile
Association: gene-transcription factor binding site profile associations from low-throughput or high-throughput transcription factor functional studies
Measurement: association by data aggregation

Genes (1928):
GNG2, CAPN1, MORF4L1, MCEMP1, ISOC2, ZSWIM4, MFSD6L, SLC30A7, THTPA, XIRP1, MATK, SNORA71C, APEX1, CALCB, MAN2B1, EN2, GATAD2A, RPL18A, POM121L10P, BRD4, SCAF4, RNF121, LCN9, ATAD1, TMEM86A,
KRABD4, LOC100507091, CDC42EP1, PISD, MIR550A1, USP32, GATD1, TNIP2, LOC100507501, SSBP4, FLT1, LTF, S100A7P3, TNFRSF10A, TTYH2, SSC5D, EPG5, NPIPB3, SH3BP1, SNORD42B, SLU7, LOC729966, CDH5, PGD, PPDPF,
MYD88, GTPBP4, ARSJ, TBC1D10A, MYH7, SPRR2D, ZNF483, TMED6, MATCAP1, COA1, GP5, STAMBPL1, TRIM16L, OR6C3, CA7, MIR375, SLC2A10, CSE1L, CSGALNACT2, SLC5A7, CEBPZ, FBXL15, SPP1, STPG4, HEATR6,
ZNF780B, UBE2S, GPR162, SNX27, CYTH3, CLPS, PXN, FMO6P, TMEM132A, MIR671, SERINC2, ADAMTS7, CDK5R2, MRGPRF, KLHL23, ZBED8, CDK3, AKT2, XPOT, C2CD2L, DUSP14, PRKACG, SSTR4, MYH7B, REXO1,
PLXND1, LPCAT2, PDE4C, NDUFA3, CELF6, KCNJ14, SND1, SNORD4B, HIPK4, EAF1, CANT1, CAPG, P3H3, PPARGC1B, RGP1, PYHIN1, PATE3, DDX27, SNORD110, IQCC, LOC727896, PLPBP, ALDH7A1, MED6, BPIFA1,
MIR147A, STAP2, MIR496, PLA2G4D, AAK1, MIR377, ORC2, TUBA4B, PPM1N, TIMM8B, ATXN3, ANKLE1, LCE1A, BRAF, KCNK16, PRSS36, GTSE1, FLNB, GAS2L2, MST1R, ANKRD6, POFUT3, OR6C65, LTBP3, FAM241B,
ZNF112, MUC5B, HIVEP2, AKIRIN1, SNX21, GPR21, SLC41A3, PARP1, IL7R, RGS1, MBTPS1, LIPJ, GRK2, MIR1200, FABP12, SHKBP1, RXFP2, GFUS, ZNF436, NANOS3, NOTCH1, JOSD1, PSMF1, CFAP141, DIABLO,
DYRK2, AGRN, ARF6, TBC1D3B, EXOC3, FXYD2, PRXL2B, COPS2, FAM238A, SH3YL1, LZIC, RHBDF1, RAPGEF2, CIT, RTN4IP1, H2AC15, LINC00303, PI4KAP1, TBX10, COL16A1, CSDC2, DEK, POLR2F, EXOC5, GCNT7,
MBD3L2, RHBDL1, MIR4489, GPR146, ADCY6, RDH12, KRT17, MIR433, MIR1292, RPL35, MIR203B, PLEKHH1, ZNF436-AS1, COTL1, TIPRL, PRPF8, BRK1, PMM2, FSTL1, GRK6, OR8B2, IGSF22, SIN3A, IL17B, UTF1,
KLF3, LRRC15, RNGTT, HERC4, MIR1909, KCNT1, CEP72, ADARB1, CFL1P1, EIF3L, IFT43, NCAPH, KIF26A, RTN4RL1, CYP3A43, DFFA, MYSM1, SLC35F6, ZNF579, TMEM217, MIR4657, PRRX1, H2AP, SIX6, SPTSSA,
PITHD1, TNNI3K, ALDH16A1, HOXB8, ECSCR, OAZ3, GSTT1, PRSS30P, ISL2, CFLAR, SPRR2B, CHD7, KPNA3, STXBP4, PLK1, TLN1, CEP57, LYZL2, CUL1, POPDC1-AS1, KMT2A, LIPK, GRAMD2A, KCNV2, RPS25,
FCER1A, UNG, EFHD1, CAMSAP3, MAP7D1, P2RX5, LTBP2, FIGNL2, TBC1D22B, KPNA6, ROM1, CRY1, ACTG2, ABRACL, MAP4, ANKRD30BP2, DUSP22, APCDD1, OXNAD1, ITPRIPL1, ISX, SLC18B1, LINC00235, LRFN4, TMEM170B,
RP1, ZNF444, GIT1, ZNF75A, FEV, MIR4756, AGXT, CNOT6, LIF, RIMOC1, PPP1R14B, SMARCA2, CALM1, SHPK, SYT12, MIR650, PNKP, SLC17A9, PRDM12, TMOD4, ETHE1, C16orf96, MTAP, LINC00696, CLEC4E,
ZSCAN23, GPAA1, CPXM1, PKNOX1, CATSPERB, RBM8A, KCNQ2, ITGA5, FGF12, RORC, MYH9, CHEK2P2, SNORD81, HSPA2, POP7, SH2D6, NAV2, CCDC86, NABP2, MIR181C, LPCAT4, BTBD6, SET, DST, SLC9A3,
PPAN, MIR3173, LRRC3, LAIR2, CRIP1, C14orf39, SLC5A6, LILRP2, LSP1, LOC440910, ZNF775, SMOC1, TAAR8, ERI2, ZNF786, OR8G1, JPT2, MTFMT, MTHFD2, EVA1C, PLEKHN1, TRIM8, MXD3, ALG6, RTN2,
FZD2, PGGHG, GPM6B, C9orf43, DLG2, LOC441025, RFPL1, TRIM37, OR10J3, LYPD1, FAM76B, EDC3, PSMC4, DACT3, CMTM2, HIVEP3, GRK5, APOBEC3C, ARCN1, POLE3, FBXO2, G6PC1, ELAPOR2, LOC100129046, CFHR4,
EEF2K, TSC2, CLDN20, CEP104, SNORD105, ZNF366, HUS1B, RHCE, ASB18, CHST3, SHARPIN, PTN, ZMAT2, SIRT6, OPALIN, ATP13A3, PTGER1, INPP5E, LINC02909, MRPL43, ZNF626, KLK5, ERG, TNFRSF18, MROH9,
NFASC, C22orf39, PAQR7, PRM2, ZNF57, ATG14, SLC7A5, POTED, XKR8, CCDC24, BEST2, CTDNEP1, SNORD83B, CCDC51, DOLPP1, MED25, CLDN9, STARD3, SPON2, LRRIQ1, RPL35A, RNASEH2B, AMZ1, TANGO6, JUN,
SHCBP1L, PTCH1, PPP4C, HPSE, G0S2, UBLCP1, BTBD2, PIK3CD-AS1, OR5M9, BMS1P4, RCBTB1, SGCG, GNGT1, PRPF31, DNASE1L1, ARPC5, KLF10, SRMS, LIAT1, POFUT1, LENG9, TCP11L2, ZNF706, MRPL4, OR1F1,
WDFY2, PRMT7, TESK1, ETV6, TRIM78P, TOX2, TEAD2, PRAG1, DNAJB8, IL13, B3GNT3, B3GNT2, RRP1, PIAS1, STX18, SHISAL2A, RAB31, GPR174, NTM, ZNF224, CDC23, MIR551A, FERMT3, SUMF1, MIR192,
FAM163A, F10, SCAND3, MANBA, SNORD72, EXTL2, RBM17, GNA15, FAM184B, KIAA1614, RNF220, NUP98, PLD3, RTP2, ANKRD46, LILRA1, ROBO3, KRT23, OSGEP, MIR1178, HORMAD2, TLR8, PCGF3, NOP56, OMA1,
C12orf71, RNASEH2A, UGGT1, PLEKHO2, SERTAD1, ADISSP, ASGR1, SMCO1, CNRIP1, SAA1, STAM2, PGBDF, TNFRSF8, YJU2B, RNF144A, KLRK1, TLR2, FBL, BMPR2, KCNH4, MIR4511, RGS4, OSCAR, BACE1, RFESD,
SAT2, SLC6A6, TMEM259, OR4C6, OR5B3, WDR83OS, NF1, CCDC183, MN1, AKAP5, ANAPC5, CHP2, MAGOHB, ARMH3, IL4R, FBN3, IQGAP2, TTC28, SPC24, ZNF292, SCYL2, MIR4465, MRPL54, MIR541, LOC440700,
WHAMMP2, SACK1F, SPEN, MIR548AN, NLRP6, GAL, GJD4, C5orf58, CNN2, PIGM, MCOLN3, TMEM192, DPF2, NFS1, SSR4P1, PYGB, SCAF11, OR8A1, CDCA3, DDX50, TMED4, SLC39A3, FUBP3, EDF1, GMCL2,
SLC7A4, SYNRG, TACR2, ZNF696, RINT1, ASTL, ZNF227, LSMEM2, MIR1205, HSDL1, CCDC61, ANXA7, IRF6, BHLHE23, EFNA2, TMEM91, RAB40C, MAT2A, RIPK4, PTPRA, TACR3, TUSC2, TMEM81, RSPRY1, DCAKD,
MOV10, CBFB, PELI1, PACS1, DEPDC4, ZNF251, OLFML1, NDUFAF7, SIGMAR1, KLRC2, ING4, IGLON5, RGS14, STEEP1, DCTN1, IQUB, LOC643486, GUK1, MAP3K11, ATRAID, GABPB1, GZMM, GTF2E2, DNTTIP1, ZNF347,
BEND4, YAP1, USHBP1, SNORD56, ZNF414, ZBTB41, LOC115110, RETREG3, TM6SF2, CD58, SNRNP35, IGIP, FBXW5, C20orf173, S100A8, HAUS1, STK11, TOP2A, TWNK, SLC26A11, DOCK8-AS1, IGLL5, CREBL2, HTT, PCID2,
GOSR2, CIROZ, GNB3, ZP2, ERMP1, PDE6C, EEPD1, LOC253044, NR2C1, TARS1, ZNF695, LEPROTL1, POLD1, SPAG4, TTLL6, MRPS18C, DNAAF1, HBA1, HSPB9, RNF175, ATP8B2, RASGRF1, KCNA3, NRARP, LOC153684,
TFPT, LRP2BP, ASPRV1, KLHL36, DUS2, PSPN, NFU1, UQCR11, SNORD98, NBPF6, KIAA2013, CNTN2, PITPNB, KREMEN2, CYP2W1, RP9, LILRB2, TEX15, TGFB3, ABCB1, LY86, ZNF732, MIR630, SMCR5, FCAR,
MIR4717, LCOR, PRRG2, PRDX3, ANXA8L1, UBE2Q2, PNPLA6, ANXA8, TPSAB1, CD82, PPIAL4G, MGC72080, ARFIP1, LCE6A, SRRM3, NAA40, MIR548I2, SLC12A9, ZDHHC19, MIR3182, BTF3P11, JMY, LPCAT1, CD9, LOC148696,
EFS, C17orf78, CAMP, NAA16, TBC1D23, RPL6, ARHGAP17, FANCF, MAMSTR, MFSD12, IGF1, TAOK2, MLLT10, ATXN7L1, SNORA52, MPG, TAF15, TMEM179, IFNAR2, C2CD2, FAM107B, C2CD4D, PPP1R16A, NIF3L1, ACP1,
CREG2, GLIPR1L2, HM13, HYAL1, SULT6B1, ANKRD13B, MLF1, DDX56, ADAM30, DDX28, RSPO1, CCDC40, IBA57, PRLH, IQCN, CARD11, CALHM1, CSTB, POLRMT, RRAD, BMAL1, INO80, SLC52A3, MIR33A, GPI,
NDUFC1, DCTN4, AJUBA, CORO7, HOXC4, PDLIM3, ZNF525, FAM161B, KRT222, LGALS17A, MIR4752, CDR2L, POPDC1, SCN2A, SNORD47, TBX6, CIMAP1A, PDCD1LG2, FNDC5, TAB1, WDR97, LOC374443, BABAM1, AMT, RPL7L1,
MAP2K5, FASTKD5, HIPK1, DEFB134, CACNG2, PSMC3IP, RPS7, SAV1, CAMK1D, DNLZ, FCSK, MIR4513, TCIRG1, CYP2G1P, FEM1B, FASTKD3, BROX, NAA15, MIR32, FOSL2, C3, LENG1, ATP5MG, SNORD105B, OR8G5,
C1QTNF3, ATP5PO, POLB, LOC100130673, PPP1R1A, CR1, BLK, PLD4, CARHSP1, GCLC, GBP1P1, KCNC4, ZNF281, MTA1, KALRN, ZNF195, PRSS57, SNORD83A, EIF3A, FABP3, KLHL5, PCDHGC5, PPP4R3A, EGLN1, PSMA3,
TSPAN19, TMEM150A, ICAM5, TIMM13, MIR487A, ANGPTL6, AGBL3, RHOT1, CALHM5, FBXO45, NUMBL, SDHD, CBY1, EIF3D, WFIKKN1, CARMN, PGBP, ZBTB10, SLC26A6, CPNE9, SPEN-AS1, ATP1A1, PRTFDC1, UBAP2L, RMRP,
LACRT, CHI3L2, RAB38, MIR216B, DIRC3, LOC100506023, TMEM54, ZDHHC14, DPH1, FAM163B, FOXN4, GALNT15, ENTREP2, FBXO34, PCNX3, GRWD1, ATP8B4, PRSS53, AWAT2, RGPD4, SNORA51, MIR4461, BMPER, SLFN12, OR10G2,
SLC29A2, MIR4443, SLC30A3, MNAT1, EIF2S1, LOC100133315, OTUB1, MCPH1, SLC5A12, ENO2, B3GNT7, PFDN1, IFNA2, CTNNAL1, UBL4B, MIR320A, TSPAN16, RAPGEFL1, PADI2, SOHLH1, THOC5, RPL37, TTC9B, OR6C4, OR6C75,
MMRN2, RRAGD, CCER1, PLG, OTOL1, RECQL5, PYGL, PHACTR1, YPEL4, PMVK, BPGM, MIR5095, PRPSAP1, DNMBP, IFT88, CAVIN3, NOSIP, LMNA, ACTBL2, WDR83, SLC25A2, TIGD4, RELL2, ABRAXAS1, RPL23A,
PKN1, RBP7, OR51V1, TTPA, EHBP1L1, HDHD2, MGC16275, RAD52, POU5F1P4, LOC100288778, PSME4, TAFAZZIN, LCE1B, MAF1, MYBPC3, SLC23A3, FAM241A, RNF115, IFI16, FAM120B, RASA1, C22orf23, ZNF583, SPRR2A, TMA7,
LMOD2, SPATA8, CDHR1, SNRPE, EFCAB3, DPH3, SOX15, SMARCB1, CPSF4L, SLC7A8, AP5M1, NKPD1, MIR4695, IZUMO4, CTNS, WASL, VIL1, ZDHHC23, MIR4265, CPLANE1, GM2A, ZNF625, MARS2, TBC1D16, CD48,
LINC02870, HOMEZ, SALL2, MIR4733, RPS26, H1-10, NUBP1, TACSTD2, BORCS6, MIR4674, HSP90AB4P, LOXHD1, SYNGR2, PRAF2, LRRC37B, MELTF, RAB12, DCD, ALG1L2, CYP2D6, PGLYRP1, PPP1R2, SLC14A1, TLR6, CEP43,
FBXW9, VPS13B, CYTH4, OR6K2, SPDYE3, TRIB1, SEMA6C, ABCD4, PIK3C2B, CT45A3, MIR922, SUV39H2, HERPUD2, SNORD77, LPAR5, LRRC43, POLR2M, MIR655, SIX4, CALM2, WEE1, CIB4, ELOVL5, LINC00299, LOC100272217,
MIR4471, TUBB4A, STK38, HBA2, USP39, PIH1D1, MIR3120, ERLN, LRRC36, PPP6R3, LCMT2, DNMT1, ARIH2OS, PGAP1, LENG8, TMEM163, GSTM1, MIR4434, ATP1A3, COA7, NOP2, UBALD2, LOC100630918, IQCH, MFSD6,
MIR4635, DUSP11, NMT1, SNAPC4, P4HTM, ZMYM2, MIR518C, SNORD79, SNCG, CREB3, GOLGA6D, ARF1, ANO9, TMEM141, EI24, TP53TG5, SGSH, TMCC3, MIR1227, ADGRE5, MIR1181, PLGRKT, TSGA13, CFAP96, AMPD2,
OR52E4, LCE3C, RNF151, SYNGR3, RPL23AP32, SLC25A42, KIAA0586, RNF4, SLC25A22, LOC100505782, TCF20, PPCS, DRC11, METTL27, CSTF2, H4C7, BCAT1, CNIH3, ELP1, DDX17, ANGPTL2, PPP1CA, PHACTR2, HPCAL4, AK2,
POU5F1P3, FBH1, FAM114A2, MYLK, RNF41, PITPNM2, WASF2, OR13C5, NONO, C2CD3, AAGAB, LOC100287015, SPRR2C, POLR3C, SNX33, NKD2, ARHGEF39, GARIN1A, PRPSAP2, KLHL22, MIR519C, GALK2, AGPAT5, MIR4667, KRT81,
CARD14, TMEM233, KIR3DX1, PCNA, SVOP, ERAS, FAM156A, WBP2, XAB2, TLR7, INPP5B, PLEKHG4, MTUS1, GRM4, PRSS1, LHFPL7, ZNF385A, KCNN3, P2RY11, ZC3H4, SNORD42A, USP48, MARCHF2, CIITA, GAS5,
GDF11, OR2V2, RGL1, IAH1, FAS, CD300E, MIR1253, DISP1, CXXC5, CATSPER4, SLC16A10, MILR1, TLX2, TXNIP, PTPRJ, ART4, ICAM4, LOC729739, ABL1, GUCA1A, ADCY9, SH3GLB2, RNF113B, LIPM, HDAC6,
AARS2, BRD3OS, IFITM5, TRIB3, ABITRAM, SYNJ2BP, CACNG5, CYP2D7, LOXL1, PEAK3, SLC25A38, AEN, MAP3K5, SRRM4, MTHFD1, DUSP16, COL6A3, PRMT1, ZNF827, BPIFA3, SEPTIN12, ZNF407, ALLC, TM6SF1, MEG8,
EGOT, ANKH, LMNB1, TGFBR1, SNORD80, TLK1, HOXC6, RIN2, GPRIN1, IGFBP2, MIR3679, MIR767, TNRC6C, APOBEC3A, LOC400620, PRLR, GPR155, SCRT1, NDUFS8, SPRR1A, WFDC1, NTHL1, PAFAH1B2, ZNF48, STOML2,
DNASE1L3, C1QTNF2, GGCX, HELQ, MIR524, ARFRP1, CPNE6, DSCC1, ZBTB37, ZNF616, ANAPC4, TIGD7, SIRPB1, ST3GAL3, PXT1, CUL4A, USP24, E2F2, ZNF628, TUBA4A, MIR3654, TNP2, KRTAP13-2, IFT140, PANK4,
PRKCSH, TNFSF9, ZNF764, MAPK15, IKBKB, CLASP1, VPS25, EIF2AK3, GTF3A, PIK3R2, CCDC6, PLAGL2, ATG16L1, TRIM65, KCNK17, TGFB2, OGT, TNFRSF1A, KRT12, RASSF10, ATP5F1A, MIR1-1HG, RBM45, MIR3656, SERPINB6,
CRAMP1, TBC1D10C, UFD1, COX11, CDKN1C, TREX2, APBA3, RIN1, SNORD76, AJM1, UBE2A, GGA1, H3C7, MTMR12, SEMA3B, PAEP, RTN4R, OGDH, ORAI2, ZCCHC3, SHROOM3, SCGB1D4, MIR4800, DOCK2, CYGB,
MIR4716, MYH6, FFAR3, PPP1R12C, LELP1, USP49, SENP1, LINC00208, HABP4, RUSC1, CCR9, ATRIP, ST3GAL1, TVP23A, CLCC1, PRTN3, OR52B6, S1PR5, MIR365A, LOC100131635, AQP12A, STK32C, KRTCAP2, LOC286238, COL5A1,
C1orf185, MAU2, ITIH4, H1-5, TNFRSF21, ATP6V0A2, TYSND1, HTR3B, ELFN2, COPS7A, TBP, MRPS18A, GTSE1-DT, KCP, GPR19, LOC81691, ANO1, DUSP1, MYL12A, METTL6, PGAP2, SDHAP3, CLVS1, SNORD75, ZNF546,
STUB1, ATAD5, LOC100128076, CARD9, ACRBP, CDC7, LINC01555, SMAD7, FBN2, IL12RB1, GLYATL1, CATSPER1, HACD2, ACTR1A, MIR4665, ASPG, EBF4, PRR29, NUB1, PGPEP1, SLC6A7, KPRP, OR2B2, RPGRIP1, TGM2,
TAS2R46, DENND1C, PTK6, HHEX, NPPA, ANKRD63, MIR3921, PTPN12, ACTC1, TECR, CFAP90, CAMK1G, LAMA5, VPS45, GRIN2D, ROMO1, BIN1, AP1B1P1, IRF1, TMPRSS4, ODAD3, TNFSF14, GAS2L3, ELOA3BP, FARP1,
MS4A10, IWS1, CAPSL, GPKOW, TAGAP, TMPRSS2, FEM1A, MLLT10P1, SPPL2A, BBS7, COX19, CD209, MX2, S100A10, FEZ1, DKKL1, TOR1B, THAP3, SNORD4A, LINC00323, NTSR2, PACRGL, LIPA, HNRNPLL, GLYCTK,
GCC2, STAR, NPPB, MATN3, GFM1, CFP, LY75, SUGP1, ATP5F1D, PRDX1, KRT35, PRSS16, ANP32D, MED12L, PPME1, EXOC3-AS1, FERMT2, TSC22D4, PPP1R3G, PET100, CT55, HSD17B1, TRIM47, LPIN1, VRTN,
EML3, SMAD5, COL20A1, SLC75A1, S100A6, AIDA, LINC02875, SLC7A1, UBE4A, IFITM3, COL2A1, SLC45A4, KRT10, MYLK3, PXDNL, TEAD1, POMP, MIR203A, PROC, TMEM41A, EXOSC2, GET4, CES1, GMPR, LALBA,
ERRFI1, UBXN4, GPHA2, MIR769, COL28A1, LOC100129917, HNRNPKP3, SLC30A8, NEURL1, MIR3939, ANKRD35, RAMAC, TIMM9, DBNDD2, FN1, FKBP10, DOCK8, CNOT12, HOXC13, SNORD57, ADAMTS12, MIR550B1, IZUMO2, FCHO1, YTHDF3,
ST3GAL5, ARAP3, LZTFL1, TF, FAM3B, EFNA1, GPR45, PLEKHM3, ESPL1, SMTNL2, SLAMF8, SLC22A10, MIR3944, TNFRSF14, MIR486-1, SLC22A20P, SIRT5, SRSF1, FLJ23867, ILK, PSME3IP1, LOC100240734, LILRA2, ULBP2, PEF1,
ICAM1, PLEK2, CD44, SLC35C1, COPG1, CDCP2, ABHD11, SHC2, GABPB1-IT1, SERINC5, POGK, OSGIN1, TCP11, GNLY, CENPS, TRIM4, LOC100132111, UHRF1, SLC45A3, EXOC6, BLCAP, H2BC15, CFAP92, BCKDK, HDAC3,
RAB43, ITPRIPL2, MFN2, TK2, LRP6, GRIP2, GBA2, SP2, TGM5, LIN28A, IFIT3, SYNPO, SLC35F4, SPIN2A, SPIDR, INAVA, FBXO44, NUDT17, NDRG1, CMTR1, MED7, ST3GAL2, COX16, GRAPL, VENTX,
MIR4703, NEDD9, PTPA, CDC45, AP2A1, MIR2909, ORMDL3, FOXF1, PRPS1, NTN3, ZBTB7A, LCT, POLR3D, ANAPC15, MIR431, MIR4742, CALHM3, SFRP2, KIFBP, ACTA2, TRAF3IP3, CD274, HLX, P2RY2, MRPS11,
RPS10P7, DRC5, PRR5, CHRNA3, NTPCR, KCTD16, MDFI, CASTOR3P, TENT2, TXNDC15, JAK2, SCGB2A2, YIPF5, RFX2, KLHL20, NMNAT1, IL27, RFX7, MIR520G, TP53BP2, CCDC60, MUC1, PDLIM4, MLH3, SNHG15,
PFKM, MTRR, FGFRL1, MYLK2, ZFAND2B, LOC151484, METTL26, RBSN, TMEM186, ZPBP2, LITAF, RNF182, AGAP11, F13B, QRSL1, L3MBTL1, MIR516B2, LOC100130872, LOC339807, NYX, CHLSN, RASSF3, PHF20, ZNF609, PLCD1,
MIR181D, PRRC2C, IDI2, MRPL9, CCDC170, MAPDA, SLC38A4, S100A7, RRP8, VAMP5, NMRK2, BCAS2, CHKA, CAPNS2, LOC200772, CALY, CKLF, VDAC3, SNORD78, MRPL46, MIR639, KDELR1, KCTD20, SLC39A5, NANOS2,
LAMC1, TNFRSF10A-DT, SCG2, TRAPPC5, SPAG6, TUBG1, OVCA2, APMAP, MAPK8IP1, DNAJB6, RHOG, TRAPPC4, TM7SF2, AKAP8L, EIF4EBP3, MIR4316, PSMB1, B9D2, AUTS2, C19orf47, FLJ45079, RAB8B, RPF2, DDX11L2, KANSL1L,
RMP64, PALM2AKAP2, MIR3935, FUT2, ADPGK, CAPN15, TMEM9, SAP30BP, SNORD44, ZNHIT2, ADO, TPX2, EHD1, GSTT4, TXNRD3, LOC100507634, JOSD2, SNRPD1, ZSCAN21, KCTD19, TLE3, MIR4446, TFPI2, TSPAN14, GNAI2,
LRRC55, BRICD5, IGFL1, CCDC107, CDC37, PNPLA1, ITGAM, MIR214, MEAK7, LOC340357, BLOC1S1, FAM53A, LEP, QSOX2, MIR4749, WDR54, SIGLEC8, TBC1D5, DMTF1, SPATA2, AXDND1, GUCY2C, SLC17A8, OR2Y1, MIR4289,
CCT6A2P, TARM1, SNORA80E, CD151, SLC71A1, MIR9-1HG, VHL, SNORA68, SIT1, PPIEL, CIBAR2, DCSTAMP, TSNAX, ELOB, CCAR1, RGL3, LOC63930, KCNS2, KCNN1, SLC51A, MIR193B, MIR210, FER1L4, AZGP1, MIGA2,
GGH, COQ6, SCCPDH, GSS, PMP2, CDH24, ABCB8, MIR4278, LINC00029, ALDH9A1, CD177, SEPTIN1, KRT39, WFS1, MFAP3, GCK, GP1BB, TCERG1, MAP1S, VAMP4, LCE2C, LOC100130987, SLC26A9, RSPH4A, P3H4,
UBOX5, MAPKAPK5, NAV1, CR1L, ZNF493, CRAT, GAPDH, AMZ2P1, NOP14-AS1, MYO7A, ANKRD50, CD3D, FUZ, C8G, HID1, KCNJ13, VAV2, ZMYND12, SUFU, BTN2A3P, IL18, LCN1, LENEP, YPEL3, HTR2B,
MIR589, DEFB116, FRRS1L, ACSS2, AKR1B15, WFDC3, CDH23, TMEM219, TJAP1, MIR92B, EEF1AKMT2, HOXC5, FAM110D, SNORD86, PEX14, CSPG4, MARCO, ZSCAN5A, SLC25A41, RPLP2, SNORD74, SLC7A6OS, RRP15, SLC17A7, PRDX6,
LINC01588, LYPLA2, FYN, KLHDC8A, SLC19A3, RHBDL3, HIBADH, DEFB135, CD3G, UBE2E1, FAM209A, LTAP1, FOXRED2, SMARCE1, ZAR1, MAPKAPK5-AS1, CXCL8, LRRC52, DNAL4, NEK10, CLIP2, MIR1287, IL32, WDR53, SERPINB1,
SCARNA4, EFCAB6, ACTB

Gene set: RBPJ-21746931-IB4-LCL-HUMAN
Study: PMID:21746931
